microRNA set: LONRF1
Species: Homo sapiens
Database: miEAA, miRTarBase mature

microRNAs (45):
hsa-miR-1-5p, hsa-miR-1197, hsa-miR-1226-3p, hsa-miR-1238-5p, hsa-miR-1252-5p, hsa-miR-128-3p, hsa-miR-181a-5p, hsa-miR-181b-5p, hsa-miR-181c-5p, hsa-miR-181d-5p, hsa-miR-19a-3p, hsa-miR-19b-3p, hsa-miR-2052, hsa-miR-216a-3p, hsa-miR-27a-3p, hsa-miR-27b-3p, hsa-miR-301a-3p, hsa-miR-3117-3p, hsa-miR-3148, hsa-miR-3200-5p, hsa-miR-335-5p, hsa-miR-342-3p, hsa-miR-3659, hsa-miR-3681-3p, hsa-miR-4328,
hsa-miR-4433a-3p, hsa-miR-4639-3p, hsa-miR-4649-3p, hsa-miR-4658, hsa-miR-4758-5p, hsa-miR-4768-3p, hsa-miR-506-5p, hsa-miR-513a-5p, hsa-miR-5585-3p, hsa-miR-561-3p, hsa-miR-574-5p, hsa-miR-603, hsa-miR-651-3p, hsa-miR-6790-5p, hsa-miR-7110-3p, hsa-miR-7162-3p, hsa-miR-769-5p, hsa-miR-8055, hsa-miR-8081, hsa-miR-8485
